Organism: Canis lupus familiaris
Source: Gene Ontology annotations
Aspect: biological process
Evidence codes: IBA biological aspect of ancestor; IEA electronic annotation

Genes annotated directly (2):
- KLHDC8B (kelch domain containing 8B): involved in, IBA; IEA
- USP16 (ubiquitin specific peptidase 16): involved in, IEA

Further genes annotated to more specific terms (116):
- CDCA5 (cell division cycle associated 5)
- ABRAXAS1 (abraxas 1, BRCA1 A complex subunit)
- TUBG1 (tubulin, gamma 1)
- TPX2 (TPX2 microtubule nucleation factor)
- REEP3 (receptor accessory protein 3)
- SPDL1 (spindle apparatus coiled-coil protein 1)
- A0A8I3PE27
- A0A8I3PB01
- NCAPH2 (non-SMC condensin II complex subunit H2)
- CHMP4C (charged multivesicular body protein 4C)
- A0A8I3P4P5
- CCNB1 (cyclin B1)
- INO80 (INO80 complex ATPase subunit)
- MAP10 (microtubule associated protein 10)
- NDEL1 (nudE neurodevelopment protein 1 like 1)
- KIF3B (kinesin family member 3B)
- NUDC (nuclear distribution C, dynein complex regulator)
- SPAST (spastin)
- LOC100684931
- CHMP2B (charged multivesicular body protein 2B)
- CHMP7 (charged multivesicular body protein 7)
- KNTC1 (kinetochore associated 1)
- CENPI (centromere protein I)
- SMC2 (structural maintenance of chromosomes 2)
- KIF4A (kinesin family member 4A)
- PIBF1 (progesterone immunomodulatory binding factor 1)
- CENPC (centromere protein C)
- NSL1 (NSL1 component of MIS12 kinetochore complex)
- RACGAP1 (Rac GTPase activating protein 1)
- CENPA (centromere protein A)
- LOC612779 (histone H3.3A-like)
- CCDC66 (coiled-coil domain containing 66)
- KIF18B (kinesin family member 18B)
- CHMP2A (charged multivesicular body protein 2A)
- MIS12 (MIS12 kinetochore complex component)
- WAPL (WAPL cohesin release factor)
- KIF18A (kinesin family member 18A)
- SKA3 (spindle and kinetochore associated complex subunit 3)
- CLASP1 (cytoplasmic linker associated protein 1)
- ANKLE2 (ankyrin repeat and LEM domain containing 2)
- EML4 (EMAP like 4)
- ZW10 (zw10 kinetochore protein)
- TTN (titin)
- BANF1 (barrier to autointegration nuclear assembly factor 1)
- RAB11A (RAB11A, member RAS oncogene family)
- STAG2 (STAG2 cohesin complex component)
- KIF14 (kinesin family member 14)
- RAN (RAN, member RAS oncogene family)
- SPAG5 (sperm associated antigen 5)
- NCAPG2 (non-SMC condensin II complex subunit G2)
- CHMP3 (charged multivesicular body protein 3)
- CENPE (centromere protein E)
- NDE1 (nudE neurodevelopment protein 1)
- VPS4A (vacuolar protein sorting 4 homolog A)
- ZWINT (ZW10 interacting kinetochore protein)
- KIF2C (kinesin family member 2C)
- A0A8I3MVX6
- LOC487020 (G2/mitotic-specific cyclin-B1-like)
- NDC80 (NDC80 kinetochore complex component)
- PRICKLE1 (prickle planar cell polarity protein 1)
- SPICE1 (spindle and centriole associated protein 1)
- SMC4 (structural maintenance of chromosomes 4)
- CHEK2 (checkpoint kinase 2)
- A0A8I3NMS6
- CHMP4A (charged multivesicular body protein 4A)
- RRS1 (ribosome biogenesis regulator 1 homolog)
- MAP9 (microtubule associated protein 9)
- KATNB1 (katanin regulatory subunit B1)
- LOC100687713 (BUB3-interacting and GLEBS motif-containing protein ZNF207)
- CHAMP1 (chromosome alignment maintaining phosphoprotein 1)
- TEX14 (testis expressed 14, intercellular bridge forming factor)
- KIF20A (kinesin family member 20A)
- AKAP8 (A-kinase anchoring protein 8)
- KIF11 (kinesin family member 11)
- CENPK (centromere protein K)
- PSRC1 (proline and serine rich coiled-coil 1)
- UBE2S (ubiquitin conjugating enzyme E2 S)
- A0A8I3S0P2
- KIFC1 (kinesin family member C1)
- UHRF1 (ubiquitin like with PHD and ring finger domains 1)
- MZT1 (mitotic spindle organizing protein 1)
- LOC102154136 (protein MIS12 homolog)
- SEH1L (SEH1 like nucleoporin)
- SMC3 (structural maintenance of chromosomes 3)
- PHF13 (PHD finger protein 13)
- CDCA8 (cell division cycle associated 8)
- NUF2 (NUF2 component of NDC80 kinetochore complex)
- LOC119868166 (nucleolar and spindle-associated protein 1-like)
- ANKRD53 (ankyrin repeat domain 53)
- KIF20B (kinesin family member 20B)
- KLHL22 (kelch like family member 22)
- NCAPD2 (non-SMC condensin I complex subunit D2)
- NIPBL (NIPBL cohesin loading factor)
- ARHGEF10 (Rho guanine nucleotide exchange factor 10)
- AURKA (aurora kinase A)
- ABRAXAS2 (abraxas 2, BRISC complex subunit)
- SMC1A (structural maintenance of chromosomes 1A)
- TUBG2
- CCDC61 (coiled-coil domain containing 61)
- MAD1L1 (mitotic arrest deficient 1 like 1)
- KIF22 (kinesin family member 22)
- NCAPD3 (non-SMC condensin II complex subunit D3)
- PLK1 (polo like kinase 1)
- LOC119864915 (nucleolar and spindle-associated protein 1-like)
- MISP (mitotic spindle positioning)
- NUP62 (nucleoporin 62)
- KIF23 (kinesin family member 23)
- NCAPG (non-SMC condensin I complex subunit G)
- NCAPH (non-SMC condensin I complex subunit H)
- ZNF207 (zinc finger protein 207)
- CHMP1A (charged multivesicular body protein 1A)
- AAAS (aladin WD repeat nucleoporin)
- WRAP73 (WD repeat containing, antisense to TP73)
- CLASP2 (cytoplasmic linker associated protein 2)
- PRC1 (protein regulator of cytokinesis 1)
- LOC100683373 (nucleolar and spindle-associated protein 1-like)

GO term: mitotic nuclear division
A mitotic cell cycle process comprising the steps by which the nucleus of a eukaryotic cell divides; the process involves condensation of chromosomal DNA into a highly compacted form. Canonically, mitosis produces two daughter nuclei whose chromosome complement is identical to that of the mother cell.
Identifier: GO:0140014
Synonyms: mitosis
Parent terms: is a nuclear division; is a mitotic cell cycle process
Child terms with annotated genes: mitotic sister chromatid segregation (107); mitotic centrosome separation (5); exit from mitosis (4); mitotic nuclear membrane organization (3)
